Transcription factor: ZBTB7C (zinc finger and BTB domain containing 7C)
Species: Homo sapiens
Database: ChEA3 tissue library, brain
Content: genes co-expressed with the factor in samples of this tissue

Co-expressed genes (300):
RP11-66N11.6, COX7BP1, SPANXN3, OR9P1P, MAGEB16, RP11-365F18.6, CHAT, COX4I2, RP11-295P22.2, GNAT3, BTBD10P1, CKMT1A, RPSAP70, MAPT, EPB41L1, KRT8P50, LHFPL4, DTX1, DNAJC8P1, PLPPR2, TTC9B, CYP4X1, RTN1, CACNB1, HMX1,
PTPRN, PRR13P3, SLC45A1, GNG3, ATCAY, USP11, SEZ6L2, MAPRE3, ATP8A2, NANOS3, CRTAC1, TMEM179, DUSP8, MARCHF2, KIF1A, ABCA3, ADAP1, THY1, RAB6B, HSPA12A, SNPH, MAPRE2, FBXO44, CAMK1D, KLC1,
ACHE, SLC4A3, CPNE6, CALY, PCSK1N, CDK5R2, OPRL1, RIMS3, PCDH7, BSCL2, HSPB8, CTIF, REEP2, TESK1, TMEM130, TUBB2A, MAP1LC3A, GNAO1, JPH3, TMEM59L, ACTL6B, ATP13A2, APLP1, SCN3B, PIP4K2B,
IGLV4-60, MGAT5B, GPR45, PRAMEF20, ATP6V0A1, AC007325.4, RIMKLA, SYT3, CAMSAP3, CMIP, FXYD7, PLD3, ARNT2, SYT13, UCHL1, KIF3C, BNIP3P31, MAST1, GDAP1L1, ATP5F1AP4, LMTK3, ELFN2, PTPN5, TMEM38A, NCS1,
TMX4, SEPTIN3, SLITRK1, VSTM2L, RETREG2, SNCG, PACS2, C1orf216, YWHAH, CDKN2D, RHBDD2, GAPDHP55, RPS12P31, DLGAP3, SYT5, PARP6, CBLN2, NEURL1, KIF5A, PGAP4, RBM8B, BCAP31P2, C1QL2, RBFOX1, RP11-48B3.2,
LY6H, TMEM151A, RAB3A, TRAK2, INA, TMEM132E, BEGAIN, RUSC2, TNPO2, RNF157, PPFIA3, VGF, CHRM1, SELENOW, CLIP3, DIRAS1, ATP6V0E2, PELI3, PNCK, ALKAL2, VAMP1, JPH4, SCG3, GRIN3A, RIMS4,
APBB1, MAPK8IP1, RP1-102G20.4, SCAMP5, HAPLN4, ASTN1, CHRNB2, GRIN2D, GALNT9, NCAM1, CEND1, PRPH, BEX5, NYAP1, FBXO2, RP11-284B18.3, C14orf132, OLFM2, NMUR2, AP3B2, RP11-382D8.3, SEZ6L, MAPK8IP2, RUNDC3A, PNPLA6,
SPRYD3, STMN2, CLIP2, SEPTIN5, SUSD4, TTBK1, ABR, SULT4A1, GDI1, NEFH, HDAC5, BRSK1, CELF5, CD99L2, CACNG1, EVI5L, ATP1A3, RP11-974F13.1, ADGRL1, IGFALS, CHGA, RP11-10F11.4, L1CAM, STMN3, DCTN1,
NRSN2, DUSP26, NRXN2, BMERB1, CAMK2G, ATXN7L3, HTR2A, MAST3, CAMK2N2, TBKBP1, NEFL, FAM219A, RAB15, RAB11FIP4, ATP9A, FNDC10, PINK1, CDH12P1, CDH12P3, RP11-974F13, CACNG3, ZCCHC12, FBXO41, TSC22D3, NACAD,
SF3A3P1, RIPPLY2, YWHAG, DLG4, ATL1, ASIC2, C2CD4C, ENO2, SVOP, KCNS1, SHISA4, CAMTA1, SEC14L5, MAP3K10, CACNG2, RASD1, REEP1, MARCHF4, STMN4, ME1, CEP170B, OR6B3, LDHD, AC005722.4, GOLGA7B,
GUK1, ADGRB2, PITPNM2, ARHGDIG, RTN3, RELL2, SHC2, SYT7, FLOT1, SHISA7, TMEM35A, GABRA3, ABLIM2, PPP3R2, SST, UNC13A, KNDC1, PODXL2, GRIK5, CDS2, OR10AC1, FABP3, ATP6AP1, PALM, SSTR3,
PDZD4, MGAT3, DMTN, RP11-115D7.3, EPHB6, NCDN, ITPKA, TRIM80P, TSPAN13, NPTXR, MAPK3, CRMP1, TLCD3B, CALM3, BSN, CTD-2015H6.2, PSD, ATP6V0D1, SCG5, SLC22A17, NBL1, SHISAL1, PRKACA, FXYD6, PRKAR1B
